# VGLL4 (vestigial like family member 4)

Organism: Homo sapiens
Source: ChIP-Atlas target genes
Method: ChIP-seq peaks within 1 kb of the transcription start site, averaged over public experiments; at most 1,000 genes are listed

Genes ranked by mean peak score (330):
SP1, ZBTB35, ICE1, TXNRD1, LMNA, MFSD12, B3GALNT2, FAM86B2, CIC, TMEM53, ARMH1, MTRNR2L2, KAT6B, RUMY3, KHSRP, VMAC, NDUFA11, SRGAP2B, RUMY4, PPM1B, SRGAP2C, RUMY2, ANKHD1-EIF4EBP3, ANKHD1, RBM15,
NT5C3A, ACSS2, SRI, RPS19, RNF13, FLYWCH2, RRM2B, ZDHHC5, ENSA, SLC2A8, HDGFL2, OPA3, TP53I3, RABEPK, RALY, TOMM40, SCAF11, CELSR3, HSPA9, DLD, ZNF335, NMT1, DCAKD, AMACR, GTPBP1,
EIF2AK3, CD55, TMBIM6, THRAP3, UBAP2, KLHL26, SLC27A1, MLH1, EPM2AIP1, SNX15, HERC4, DNAJC9, KANSL1, RRAS, ANAPC15, MRPS18B, ALKBH5, TCAIM, DDX59, FBRS, G3BP1, PDCL3, HIP1, NT5DC3, RIMOC1,
UGDH, TSACC, CCT3, ATF7-NPFF, ATF7, UPP1, GDF5, CEP250, MICAL2, EBAG9, LONP1, CATSPERD, THAP1, HBP1, OXSR1, SYBU, HNRNPA1, CBX5, BRIX1, UFD1, CDC45, BBS9, ZNFX1, CPLANE1, WEE1,
MSL2, GHITM, ATP5MC2, VDAC2, CTH, ACLY, GSK3B, DUSP12, CANX, UQCRC2, SERBP1, RSRC1, GNB2, ZBTB37, SMC3, ZNF891, ZNF10, ERRFI1, SRGAP2, PDCD6, RUMY1, THAP9, SEC31A, PMVK, OARD1,
NFYA, SLC25A45, NR1D2, NKIRAS1, BANP, CDCA7L, CENPN, HNRNPA0, KPNB1, NR6A1, HDAC6, DRC8, CDON, SERPINE1, HNRNPC, MPND, CD164, SLC35E2B, SEC22C, NKTR, JMJD1C, COPB2, SLC19A2, CREBRF, UVRAG,
SLC25A28, PSMG1, SPAG7, SMPD1, CORO1C, FAM168A, STAM, LAPTM4A, FLVCR1, ABL1, UTP18, MBTD1, IMPA2, TRMT1L, SWT1, MGA, VAPA, DDX42, CCDC47, UBE2D3, TENT5B, RPS26, RBPJ, HNRNPL, TMEM17,
VPS26C, POLR3B, KCTD7, TMEM131, CCDC12, PRMT2, CETN3, TMEM267, OSBP, KCTD9, CDCA2, SP2, NUDT13, TADA3, ARPC4-TTLL3, ARPC4, SYNC, PPIA, CNBP, TES, ZNF687, STRAP, SLC25A32, DCAF13, BNIP3L,
SPATC1L, UBIAD1, SH2D3C, ZNF200, STXBP3, SHOC2, MAP3K3, BBIP1, SHTN1, COX7A2, DYNLT4, RPL7, RDH10, HSPA5, BTBD19, WDR62, TMEM38A, THAP8, SRD5A1, SMIM7, RAPGEF6, SMDT1, UCHL3, SKA2, PRR11,
DDHD2, COMMD6, RPL37, COXFA4, GTF2A1, MYNN, CHD1, SOWAHC, SEPTIN10, CCNG1, SLC35A5, RSRP1, ATG3, COX7A2L, ESR2, NQO1, CNTRL, C5, RPS6KA4, DDX5, APEH, HDAC4, TRIM28, PPP1R13L, POLR1G,
CRY1, SF1, ZFAND3, ACY1, TRAPPC6A, POLR3D, BLOC1S3, TSG101, MARCHF8, C12orf57, SETDB2, CAB39L, PPME1, EIF3B, C2CD3, RASA3, UCP2, RAP2A, LINS1, ASB7, TIMELESS, TAF1D, NUDCD2, HMMR, CARS2,
BKGD, SENP8, MYO9A, MXD1, INTS13, FGFR1OP2, ALDH3A2, CYP2R1, STARD4, RC3H2, ANGEL2, UBR7, HECTD2, GON7, VRK2, EPN2, IKBIP, CAND1, APAF1, VPS26A, PARK7, CAT, ARRDC3, SCYL3, TARS1,
CEP192, ZBED5, GPRC5A, TRIM24, SHLD2, GLUD1, OPN3, CHML, INVS, ERP44, SERPINI1, PDCD10, FZR1, EIF4G2, XIAP, L2HGDH, DMAC2L, CPNE8, RSU1, RETREG1, SARAF, NR4A1, CCDC90B, FAM161B, COQ6,
BIRC3, BAZ1B, POLDIP3, PPOX, SETD9
